INSR (insulin receptor)
Homo sapiens, TransmiR v3, ChIP-seq

Level 1: binding at a predicted promoter (9):
hsa-mir-10398, hsa-mir-12136, hsa-mir-1226, hsa-mir-3652, hsa-mir-4485, hsa-mir-4519, hsa-mir-6073, hsa-mir-6810, hsa-mir-7705

Level 2: binding at a promoter supported by high-throughput data (19):
- hsa-mir-95
- hsa-mir-611
- hsa-mir-3941
- hsa-mir-4677
- hsa-mir-5587
- hsa-mir-6848
- hsa-mir-1914
- hsa-mir-4781
- hsa-mir-103a-1
- hsa-mir-647
- hsa-mir-3176
- hsa-mir-32
- hsa-mir-6834
- hsa-mir-6889
- hsa-mir-4738
- hsa-mir-6769a
- hsa-mir-3181
- hsa-mir-6873
- hsa-mir-6806
